# ANXA13

Organism: Homo sapiens
Source: Harmonizome dataset Pathway Commons Protein-Protein Interactions
Set type: interacting protein
Association: protein-protein associations from low-throughput or high-throughput protein-protein interaction data
Measurement: association by data aggregation

annexin A13. This gene encodes a member of the annexin family. Members of this calcium-dependent phospholipid-binding protein family play a role in the regulation of cellular growth and in signal transduction pathways. The specific function of this gene has not yet been determined; however, it is associated with the plasma membrane of undifferentiated, proliferating endothelial cells and differentiated villus enterocytes. Alternatively spliced transcript variants encoding different isoforms have been identified. [provided by RefSeq, Jul 2008] (NCBI Entrez Gene Database, 312)

Genes (4):
- KIFC3 (kinesin family member C3)
- NEDD4 (NEDD4 E3 ubiquitin protein ligase)
- NMT1 (N-myristoyltransferase 1)
- UBC (ubiquitin C)

Link: http://www.ncbi.nlm.nih.gov/gene/312
